Curated Gene Ontology annotations of one organism
Evidence codes: ISS sequence or structural similarity

cytochrome-c oxidase activity (molecular function, GO:0004129)
- COX3 (Cytochrome c oxidase subunit 3): enables, ISS

mitochondrial inner membrane (cellular component, GO:0005743)
- COX3: located in, ISS

Organism: Rhizopus stolonifer
